Organism: Homo sapiens
Source: Enrichr library Rare Diseases AutoRIF Gene Lists
Set type: genes associated with a disease
Resource: https://amp.pharm.mssm.edu/geneshot/

Genes (23):
ACVR1, APC, ARC, BRCA2, CCND1, CLU, CTNNB1, FAP, FECH, KIT, MCC, MSH2, MSH6, MUTYH, PDGFRB, POSTN, PTGS2, SERPINA3, STOML2, TP53, TRIP6, TRPM2, TSPAN3

Set: Desmoid disease hereditary
